Organism: Xenopus tropicalis
Source: Alliance of Genome Resources disease annotations
Evidence codes: IEA electronic annotation

Associated genes (1):
- trappc14 (trafficking protein particle complex subunit 14): implicated via orthology, IEA based on TRAPPC14 (Hsa)

Disease: primary autosomal recessive microcephaly 25
A primary autosomal recessive microcephaly that has material basis in homozygous mutation in the MAP11 gene on chromosome 7q22.
Identifier: DOID:0051036
Synonyms: MCPH25
Parent terms: is a autosomal recessive primary microcephaly
